# increased stereotypic behavior

Organism: Mus musculus (genes given as human orthologs)
Source: Harmonizome dataset MPO Gene-Phenotype Associations
Set type: phenotype
Association: gene-phenotype associations from phenotyping studies of knockout mice
Measurement: association by various assays depending on phenotype

more frequent incidence of repetitive, invariant, perseverative motor patterns that do not appear to be purposeful (Mammalian Phenotype Ontology, MP_0001409)

Genes (19):
TNC, IMPA1, FEZ1, SYNGAP1, ZDHHC17, SLC6A3, SHANK3, MECP2, TSHR, HCN2, FMR1, SHANK2, GRXCR1, DRD3, CACNA1C, HTRA2, ADGRL3, CNTNAP2, EIF4EBP2

Link: http://www.informatics.jax.org/searches/Phat.cgi?id=MP:0001409
